Rio Bravo virus non-structural protein NS3
Homo sapiens, Enrichr library Virus-Host PPI P-HIPSTer 2020

Set type: human proteins that interact, or are predicted to interact, with a virus or viral protein
Resource: http://phipster.org/

Genes (63):
- AHCY (adenosylhomocysteinase)
- AMBP (alpha-1-microglobulin/bikunin precursor)
- AP2A1 (adaptor related protein complex 2 subunit alpha 1)
- APLP2 (amyloid beta precursor like protein 2)
- APP (amyloid beta precursor protein)
- ARHGEF4 (Rho guanine nucleotide exchange factor 4)
- ATM (ATM serine/threonine kinase)
- BAG3 (BAG cochaperone 3)
- BRCA1 (BRCA1 DNA repair associated)
- CD8A (CD8 subunit alpha)
- COL28A1 (collagen type XXVIII alpha 1 chain)
- COL6A3 (collagen type VI alpha 3 chain)
- COL7A1 (collagen type VII alpha 1 chain)
- CSNK2A1 (casein kinase 2 alpha 1)
- DDX18 (DEAD-box helicase 18)
- DDX3X (DEAD-box helicase 3 X-linked)
- ELAVL1 (ELAV like RNA binding protein 1)
- EP300 (EP300 lysine acetyltransferase)
- EPPIN (epididymal peptidase inhibitor)
- ESR1 (estrogen receptor 1)
- EZR (ezrin)
- FN1 (fibronectin 1)
- GRB2 (growth factor receptor bound protein 2)
- H3-3A (H3.3 histone A)
- HSPA4 (heat shock protein family A (Hsp70) member 4)
- LILRB1 (leukocyte immunoglobulin like receptor B1)
- MAGOH (mago homolog, exon junction complex subunit)
- MSN (moesin)
- NDUFA9 (NADH:ubiquinone oxidoreductase subunit A9)
- NPM1 (nucleophosmin 1)
- PAICS (phosphoribosylaminoimidazole carboxylase and phosphoribosylaminoimidazolesuccinocarboxamide synthase)
- PAPLN (papilin, proteoglycan like sulfated glycoprotein)
- RAD23B (RAD23 nucleotide excision repair protein B)
- RPS2 (ribosomal protein S2)
- SFN (stratifin)
- SMARCA5 (SNF2 related chromatin remodeling ATPase 5)
- SPINT1 (serine peptidase inhibitor, Kunitz type 1)
- SPINT2 (serine peptidase inhibitor, Kunitz type 2)
- SPINT3 (serine peptidase inhibitor, Kunitz type 3)
- SRC (SRC proto-oncogene, non-receptor tyrosine kinase)
- STAT1 (signal transducer and activator of transcription 1)
- STAT3 (signal transducer and activator of transcription 3)
- SUMO1 (small ubiquitin like modifier 1)
- SUMO2 (small ubiquitin like modifier 2)
- TAP2 (transporter 2, ATP binding cassette subfamily B member)
- TARS1 (threonyl-tRNA synthetase 1)
- TFPI (tissue factor pathway inhibitor)
- TFPI2 (tissue factor pathway inhibitor 2)
- TK1 (thymidine kinase 1)
- TRIM28 (tripartite motif containing 28)
- UBC (ubiquitin C)
- UBD (ubiquitin like modifier D)
- VCAM1 (vascular cell adhesion molecule 1)
- VCP (valosin containing protein)
- WFDC8 (WAP four-disulfide core domain 8)
- WFIKKN1 (WAP, follistatin/kazal, immunoglobulin, kunitz and netrin domain containing 1)
- WFIKKN2 (WAP, follistatin/kazal, immunoglobulin, kunitz and netrin domain containing 2)
- YWHAB (tyrosine 3-monooxygenase/tryptophan 5-monooxygenase activation protein beta)
- YWHAE (tyrosine 3-monooxygenase/tryptophan 5-monooxygenase activation protein epsilon)
- YWHAG (tyrosine 3-monooxygenase/tryptophan 5-monooxygenase activation protein gamma)
- YWHAH (tyrosine 3-monooxygenase/tryptophan 5-monooxygenase activation protein eta)
- YWHAQ (tyrosine 3-monooxygenase/tryptophan 5-monooxygenase activation protein theta)
- YWHAZ (tyrosine 3-monooxygenase/tryptophan 5-monooxygenase activation protein zeta)
